dorsal-ventral
Caenorhabditis elegans, WormEnrichr library Anatomy AutoRIF

Set type: genes linked to the term through PubMed papers that mention both

Genes (40):
apx-1, dgn-1, dyf-11, egl-20, egl-44, egl-46, fem-2, fhod-1, goa-1, gpa-16, gpr-1, gpr-2, hpo-30, ina-1, let-502, lin-17, lin-5, madd-4, max-2, mec-3, mel-11, mex-5, mex-6, mig-1, mom-5,
pak-1, rga-2, rho-1, sax-3, skn-1, slt-1, unc-129, unc-130, unc-34, unc-40, unc-5, unc-6, vab-1, vab-2, vang-1
